# carbohydrate transmembrane transport

Organism: Rattus norvegicus
Source: Gene Ontology annotations
Aspect: biological process
Evidence codes: IEA electronic annotation

The process in which a carbohydrate is transported across a membrane.

Genes annotated directly: involved in, IEA (6):
- Abcb11 (ATP binding cassette subfamily B member 11)
- Slc5a10 (solute carrier family 5 member 10)
- Slc50a1 (solute carrier family 50 member 1)
- Slc5a11 (solute carrier family 5 member 11)
- Slc5a9 (solute carrier family 5 member 9)
- Tmem144 (transmembrane protein 144)

Further genes annotated to more specific terms (50):
- Acacb (acetyl-CoA carboxylase beta)
- Aqp1 (aquaporin 1)
- Aqp10 (aquaporin 10)
- Aqp11 (aquaporin 11)
- Aqp2 (aquaporin 2)
- Aqp3 (aquaporin 3 (Gill blood group))
- Aqp7 (aquaporin 7)
- Aqp9 (aquaporin 9)
- Cd2ap (CD2-associated protein)
- Ctns (cystinosin, lysosomal cystine transporter)
- Dhrs7c (dehydrogenase/reductase 7C)
- Drd1 (dopamine receptor D1)
- Enpp1 (ectonucleotide pyrophosphatase/phosphodiesterase 1)
- Fabp1 (fatty acid binding protein 1)
- Hnf1a (HNF1 homeobox A)
- Naglt1 (Na+ dependent glucose transporter 1)
- Pdzk1ip1 (PDZK1 interacting protein 1)
- Rab4b (RAB4B, member RAS oncogene family)
- Selenon (selenoprotein N)
- Septin7 (septin 7)
- Sesn2 (sestrin 2)
- Sgcb (sarcoglycan, beta)
- Slc23a1 (solute carrier family 23 member 1)
- Slc23a2 (solute carrier family 23 member 2)
- Slc26a5 (solute carrier family 26 member 5)
- Slc26a6 (solute carrier family 26 member 6)
- Slc26a7 (solute carrier family 26 member 7)
- Slc27a1 (solute carrier family 27 member 1)
- Slc27a4 (solute carrier family 27 member 4)
- Slc2a1 (solute carrier family 2 member 1)
- Slc2a10 (solute carrier family 2 member 10)
- Slc2a12 (solute carrier family 2 member 12)
- Slc2a2 (solute carrier family 2 member 2)
- Slc2a3 (solute carrier family 2 member 3)
- Slc2a4 (solute carrier family 2 member 4)
- Slc2a5 (solute carrier family 2 member 5)
- Slc2a7 (solute carrier family 2 member 7)
- Slc2a8 (solute carrier family 2 member 8)
- Slc2a9 (solute carrier family 2 member 9)
- Slc45a1 (solute carrier family 45, member 1)
- Slc45a2 (solute carrier family 45, member 2)
- Slc5a1 (solute carrier family 5 member 1)
- Slc5a2 (solute carrier family 5 member 2)
- Slc5a3 (solute carrier family 5 member 3)
- Slc5a4 (solute carrier family 5 member 4)
- Slc5a4b (solute carrier family 5 (neutral amino acid transporters, system A), member 4b)
- Trarg1 (trafficking regulator of GLUT4 (SLC2A4) 1)
- Tsc1 (TSC complex subunit 1)
- Tsc2 (TSC complex subunit 2)
- Zdhhc7 (zDHHC palmitoyltransferase 7)

Identifier: GO:0034219
Synonyms: carbohydrate membrane transport; transmembrane carbohydrate transport
Parent terms: is a carbohydrate transport; is a transmembrane transport
Child terms with annotated genes: monosaccharide transmembrane transport (44); glycerol transmembrane transport (7); mannitol transmembrane transport (1); gluconate transmembrane transport (1); carbohydrate import across plasma membrane (30)
